Organism: Mus musculus
Source: miEAA, GO Annotations indirect mature

microRNAs (25):
- mmu-miR-466m-3p
- mmu-miR-30e-5p
- mmu-miR-1187
- mmu-miR-466i-5p
- mmu-miR-29a-3p
- mmu-miR-17-5p
- mmu-miR-29c-3p
- mmu-miR-377-3p
- mmu-miR-466e-5p
- mmu-miR-362-3p
- mmu-miR-466a-5p
- mmu-miR-106b-5p
- mmu-miR-1894-3p
- mmu-miR-466k
- mmu-miR-1970
- mmu-miR-599
- mmu-miR-466o-3p
- mmu-miR-466f-3p
- mmu-miR-329-3p
- mmu-miR-20a-5p
- mmu-miR-466p-5p
- mmu-miR-466d-5p
- mmu-miR-96-5p
- mmu-miR-466l-5p
- mmu-miR-29b-3p

microRNA set: cranial suture morphogenesis (GO:0060363)
